Phenotype: Reticular pigmentary degeneration
Species: Homo sapiens
Database: Human Phenotype Ontology gene annotations
Description: A pattern of peripheral netlike retinal pigmentation that forms a polygonal arrangement of hyperpigmented lines forming geometric patterns in the fundus.
Identifier: HP:0007937
Synonyms: Fishnet retinal pigmentation; Honeycomb retinal degeneration; Reticular degeneration of the RPE
Parent terms: is a Peripheral retinal degeneration; is a Fundus hyperpigmentation

Genes with this phenotype in their diseases (4):
- CFH (complement factor H): Autosomal dominant drusen (ORPHA:75376, very frequent)
- CFI (complement factor I): Autosomal dominant drusen (ORPHA:75376, very frequent)
- EFEMP1 (EGF-like fibulin extracellular matrix protein 1): Autosomal dominant drusen (ORPHA:75376, very frequent); Doyne honeycomb retinal dystrophy (OMIM:126600)
- POU3F4 (POU class 3 homeobox 4): Xq21 microdeletion syndrome (ORPHA:1435, frequent)
